# retinal photoreceptor degeneration

Organism: Mus musculus (genes given as human orthologs)
Source: Harmonizome dataset MPO Gene-Phenotype Associations
Set type: phenotype
Association: gene-phenotype associations from phenotyping studies of knockout mice
Measurement: association by various assays depending on phenotype

a retrogressive impairment of function or destruction of a cell specialized to detect and transduce light, including rods and cones of the retina (Mammalian Phenotype Ontology, MP_0008450)

Genes (59):
- ABCA4 (ATP binding cassette subfamily A member 4)
- AGTPBP1 (ATP/GTP binding carboxypeptidase 1)
- AHI1 (Abelson helper integration site 1)
- AIPL1 (AIP like 1 HSP90 co-chaperone)
- ATP1B2 (ATPase Na+/K+ transporting subunit beta 2)
- ATP8A2 (ATPase phospholipid transporting 8A2)
- ATXN7 (ataxin 7)
- C1QTNF5 (C1q and TNF related 5)
- CACNA1F (calcium voltage-gated channel subunit alpha1 F)
- CCDC66 (coiled-coil domain containing 66)
- CCL13 (C-C motif chemokine ligand 13)
- CCR2 (C-C motif chemokine receptor 2)
- CEP290 (centrosomal protein 290)
- CHM (CHM Rab escort protein)
- CLCN2 (chloride voltage-gated channel 2)
- CNGB1 (cyclic nucleotide gated channel subunit beta 1)
- CNGB3 (cyclic nucleotide gated channel subunit beta 3)
- CROCC (ciliary rootlet coiled-coil, rootletin)
- CRX (cone-rod homeobox)
- CTSD (cathepsin D)
- DNAJC5 (DnaJ heat shock protein family (Hsp40) member C5)
- ELOVL4 (ELOVL fatty acid elongase 4)
- ERCC8 (ERCC excision repair 8, CSA ubiquitin ligase complex subunit)
- GJA10 (gap junction protein alpha 10)
- GNGT1 (G protein subunit gamma transducin 1)
- GNPTAB (N-acetylglucosamine-1-phosphate transferase subunits alpha and beta)
- GRK1 (G protein-coupled receptor kinase 1)
- GUCA1A (guanylate cyclase activator 1A)
- GUCY2D (guanylate cyclase 2D, retinal)
- LPCAT1 (lysophosphatidylcholine acyltransferase 1)
- LRAT (lecithin retinol acyltransferase)
- LRP5 (LDL receptor related protein 5)
- MERTK (MER proto-oncogene, tyrosine kinase)
- MFRP (membrane frizzled-related protein)
- MFSD8 (major facilitator superfamily domain containing 8)
- MITF (melanocyte inducing transcription factor)
- MYO7A (myosin VIIA)
- NPHP4 (nephrocystin 4)
- PDE6A (phosphodiesterase 6A)
- PDE6B (phosphodiesterase 6B)
- PDE6C (phosphodiesterase 6C)
- PEX1 (peroxisomal biogenesis factor 1)
- PFDN5 (prefoldin subunit 5)
- PROM1 (prominin 1)
- RBP3 (retinol binding protein 3)
- RD3 (RD3 regulator of GUCY2D)
- RHO (rhodopsin)
- ROM1 (retinal outer segment membrane protein 1)
- RP1 (RP1 axonemal microtubule associated)
- RP1L1 (RP1 like 1)
- RPE65 (retinoid isomerohydrolase RPE65)
- RPGR (retinitis pigmentosa GTPase regulator)
- RPGRIP1 (RPGR interacting protein 1)
- SLC4A7 (solute carrier family 4 member 7)
- SLC6A6 (solute carrier family 6 member 6)
- TUB (TUB bipartite transcription factor)
- TULP1 (TUB like protein 1)
- USH2A (usherin)
- VLDLR (very low density lipoprotein receptor)

Link: http://www.informatics.jax.org/searches/Phat.cgi?id=MP:0008450
